Organism: Homo sapiens
Source: Gene Ontology annotations
Aspect: cellular component
Evidence codes: IBA biological aspect of ancestor; IDA direct assay; IEA electronic annotation; NAS non-traceable author statement; TAS traceable author statement

Genes annotated directly (12):
- AXIN2 (axin 2): part of, NAS PMID:11017067; NAS PMID:9601641; IBA
- GSK3A (glycogen synthase kinase 3 alpha): part of, TAS PMID:19366350; NAS PMID:19759537; NAS PMID:9601641; IEA
- APC (APC regulator of Wnt signaling pathway): part of, IDA PMID:16188939; IDA PMID:8638126; IDA PMID:9601641; NAS PMID:9601641; 1 more
- GSK3B (glycogen synthase kinase 3 beta): part of, TAS PMID:11955436; IDA PMID:16188939; IDA PMID:18593713; TAS PMID:19366350; 5 more
- AXIN1 (axin 1): part of, IDA PMID:16188939; IDA PMID:18593713; IDA PMID:19759537; IDA PMID:9601641; 3 more
- DACT1 (dishevelled binding antagonist of beta catenin 1): colocalizes with, IDA PMID:22470507
- CTNNBIP1 (catenin beta interacting protein 1): part of, IDA PMID:16188939; IBA
- CSNK1A1 (casein kinase 1 alpha 1): part of, IDA PMID:11955436; NAS PMID:9601641
- APC2 (APC regulator of Wnt signaling pathway 2): part of, NAS PMID:9601641; IBA
- SIAH1 (siah E3 ubiquitin protein ligase 1): part of, IDA PMID:16085652
- CTNNB1 (catenin beta 1): part of, IDA PMID:16188939; IDA PMID:18593713; IDA PMID:8638126; IEA
- CACYBP (calcyclin binding protein): part of, IDA PMID:16085652

GO term: beta-catenin destruction complex
A cytoplasmic protein complex containing glycogen synthase kinase-3-beta (GSK-3-beta), the adenomatous polyposis coli protein (APC), and the scaffolding protein axin, among others; phosphorylates beta-catenin, targets it for degradation by the proteasome.
Identifier: GO:0030877
Synonyms: APC-Axin-1-beta-catenin complex; Axin-APC-beta-catenin-GSK3B complex; BDC; beta-catenin degradation complex
Parent terms: is a intracellular protein-containing complex; is a catalytic complex
